Gene set: 500 genes down-regulated by SARS-CoV-2 in A549-ACE2 cells from GSE154613 trifluoperazine
Species: Homo sapiens
Database: Enrichr library COVID-19 Related Gene Sets 2021
Study: GSE154613
Set type: gene sets from coronavirus studies: infection signatures, host interactors and screen hits
Resource: https://maayanlab.cloud/covid19/

Genes (458):
ABCA5, ABCB10, ABCD3, ABCE1, ACER3, ACTR3, AGFG1, AGL, AGPS, AGTPBP1, AHCTF1, AIMP1, AK3, ALCAM, ALG10, ALG8, ANAPC13, ANAPC4, ANKRD12, ANKRD28, ANKRD50, ANLN, ANO6, AP1G1, AP4E1,
ARF4, ARHGAP29, ARHGAP5, ARL2BP, ARL4A, ARL5A, ARL8B, ARMC1, ARPP19, ASNSD1, ATAD2, ATL2, ATM, ATOSA, ATP11B, ATP13A3, ATP1B3, ATP2C1, ATP6AP2, ATP6V1A, ATR, ATXN10, AZIN1, B2M, BCAP29,
BCLAF1, BIRC6, BIVM, BNIP3L, BRCA1, BRWD1, BRWD3, BTBD1, C1GALT1, C1GALT1C1, C2CD5, CALM1, CAND1, CAPN7, CAPZA2, CCNG1, CCP110, CCT8, CD109, CD46, CD47, CDC27, CDC50A, CDK1, CDK6,
CEBPZ, CENPI, CENPQ, CEP55, CEP57, CGGBP1, CHD9, CHIC1, CHM, CHML, CHMP2B, CLDND1, CLTC, CMAS, CMC4, COPB1, CPNE3, CREG1, CRYBG3, CSE1L, CTNNAL1, DARS2, DDX3Y, DEK, DENND4A,
DEPDC1, DESI2, DHX15, DHX29, DHX36, DIS3, DLD, DLGAP5, DMXL1, DNA2, DNAJC10, DNAJC13, DPY19L1, DPY19L3, DRAM2, ECT2, EEF1E1, EFR3A, EIF3E, EIF5, EMB, EMC2, EPM2AIP1, ERI2, ERMP1,
ESD, ETFA, ETNK1, EXOC6, EXTL2, FAABTP, FAM107B, FAM111B, FAM199X, FANCB, FANCI, FAR1, FBXL5, FBXO11, FBXO30, FBXO5, FGF2, FIGNL1, FKTN, FNDC3A, FOXN2, FZD3, G2E3, GALNT1, GALNT7,
GCA, GEN1, GIN1, GLMN, GLO1, GLS, GMFB, GNA13, GOLGA8B, GOLT1B, GPD2, GPR180, GSPT1, HAT1, HBP1, HEATR5A, HEATR5B, HECTD2, HEXB, HLTF, HMGCR, HMGCS1, HSD17B11, HSD17B12, HSPA13,
HSPD1, HSPE1, HSPH1, IARS2, IDE, IFT80, IMPA1, IPO5, IPO7, IREB2, ITFG1, ITGAV, ITM2B, JKAMP, KCTD9, KDELR2, KIF14, KIF2A, KITLG, KLHL28, KLHL5, KLHL9, KNTC1, KPNA3, KPNA4,
LACTB2, LAMP2, LANCL1, LGR4, LIN9, LIPA, LMBR1, LRPPRC, LRRC40, LRRC58, LRRK2, LTN1, LYPLA1, MALT1, MANEA, MAP4K5, MAT2A, MATR3, MBNL2, MBTD1, MCOLN3, MDH1, ME1, ME2, MED13,
MED21, MED31, METTL15, METTL23, MFAP3, MFSD1, MGAT4A, MGST1, MIB1, MIOS, MMADHC, MMGT1, MPHOSPH9, MRPL42, MRPS35, MSMO1, MTDH, NBN, NCAPG, NCBP1, NCKAP1, NDFIP1, NDUFC2, NEDD1, NEK7,
NMD3, NPAT, NR2C1, NR3C1, NUCKS1, NUDT21, NUFIP2, NUP205, NUP37, ORC5, OSTC, PAFAH1B1, PAICS, PAK1IP1, PAN3, PAPOLA, PAQR3, PBK, PCGF5, PCNA, PDCD6IP, PERP, PGM3, PHIP, PIGW,
PIK3C2A, PIK3CB, PLOD2, PLRG1, PLS3, POC1B, POC5, POLI, POLR2B, PON2, PPA2, PPIP5K2, PPP2CA, PPP3R1, PRKAB2, PRKACB, PRKCI, PRKRA, PRPF40A, PRPS1, PSMA2, PSMA4, PTAR1, PTBP3, PTEN,
PTGES3, PUM2, RAB11A, RAB23, RAD17, RAD21, RAD54B, RALGAPA1, RANBP2, RAP1GDS1, RAP2A, RAP2C, RCN2, RFK, RFX7, RHOQ, RLF, RNF139, RNF14, RNF2, RPAP2, RPL39, RPL7, RPS6KA3, RPS6KA6,
RRM1, RSL24D1, RTN4, RYBP, SACM1L, SACS, SBDS, SBNO1, SCAMP1, SCFD1, SCYL2, SDCBP, SDHD, SEC23A, SEC24A, SF3B1, SGPP1, SH3BGRL, SKIC3, SLC18A2, SLC22A3, SLC25A40, SLC30A5, SLC30A6, SLC35A1,
SLC35A3, SLC35A5, SLC35B4, SLC38A2, SLC38A6, SLC5A3, SLC7A11, SLCO1B3, SMAD5, SMC2, SMC4, SMCHD1, SMIM13, SNX13, SNX5, SOS2, SP3, SPAST, SPCS3, SPG11, SPPL2A, SPRED1, SRP9, SSR3, SSX2IP,
STAG2, STRAP, STT3B, SUB1, SUCO, SUZ12, SYPL1, TAB2, TAOK1, TAX1BP1, TBCK, TDG, TFAM, TFPI, TIPARP, TM9SF2, TM9SF3, TMED7, TMEM106B, TMEM47, TMEM87A, TMPO, TMX3, TNPO1, TOMM20,
TRAM1, TRIM13, TRMT1L, TRNT1, TRPM7, TSEN15, TSPAN3, TSPAN6, TTC19, TTC3, TUBD1, TUSC3, TVP23B, TWF1, TXN, TXNDC9, U2SURP, UACA, UBA6, UBE2Q2, UBLCP1, UBQLN1, UBR3, UGP2, UHMK1,
UHRF2, UQCRB, UQCRFS1, USP14, USP34, USP47, USP53, UXT, VAMP3, VAMP7, VDAC2, VTA1, WDR72, WDR75, WRN, XPO1, XPO4, XRCC4, YWHAB, YWHAQ, ZBTB33, ZFAND6, ZMYM2, ZNF107, ZNF12,
ZNF181, ZNF189, ZNF518A, ZNF529, ZNF638, ZNF680, ZNF761, ZNF765
